Organism: Homo sapiens
Source: Enrichr library Jensen COMPARTMENTS
Set type: proteins located in a subcellular compartment
Resource: http://compartments.jensenlab.org/

Genes (119):
TFG, SNORD47, DPT, HJV, CAMKK2, EDN2, NREP, BCL2L13, PRTN3, NCAN, CRPPA, TIMM8A, AKR1C2, NAPSA, NELFCD, RGS1, MUTYH, MYH1, SLC35A2, ZSWIM2, ETV3, PDLIM4, AARS1, NARS1, MNT,
JPT1, SYMPK, PBK, SF3B3, SPESP1, KLKB1, CRISP3, SYCN, SLC22A7, SHC4, KLK3, EARS2, FBLN5, IL4I1, BTC, TOX, CGA, NEUROG3, TSLP, PCDH11Y, FOLH1, ADM, GATB, CD1B, CRLF2,
CACNA1I, SEC14L2, TKT, MSMB, GLYAT, AQP1, SLC16A6, TSHZ1, IGFBP3, PTS, SULT1A3, SMAD9, NPFFR1, NPHP3, QRSL1, B3GAT2, DHRS9, UGT2B4, HSD3B1, SUB1, HSD17B6, RNU1-1, UGT2B7, RGS2, ASNS,
PHC3, TPBG, MYH3, CFD, AP1G1, LTBP3, NOC2L, CACNA1H, P3H2, SHBG, MVK, MYH2, QARS, PNPLA6, CAGE1, GMPS, SULT2A1, NPFF, NPFFR2, FBP1, TPD52L2, ARG1, L1CAM, UGT2B10, UBE3B,
AKR1C1, NKX2-2, UGT2B15, UBE2C, PMVK, TSN, CDA, GDF6, AR, BMX, KLLN, SNORD49A, NARS2, EPHA3, NPAT, NKX3-1, UGT2B17, CYP17A1, SPAG17

Gene set: glutamyl-tRNA(Gln) amidotransferase complex
